# inner CP in superolateral temporal cortex

Organism: Homo sapiens
Source: Harmonizome dataset Allen Brain Atlas Prenatal Human Brain Tissue Gene Expression Profiles
Set type: tissue
Association: gene-tissue associations by differential expression of gene across tissues
Measurement: gene expression by microarray

High expression (656):
DEFB103B PTPRK ZNF18 MED12 VPS37D TRAPPC3 DLGAP1 SMPDL3A ANLN KLHL8 ZNF333 SPRR2G SYBU USP2 AKAP13 PELO PTDSS2 SPRR1B SLC26A4 CNTNAP3 IL12RB2 TAF1L S100A7 REV1 EIF4ENIF1
DIP2C CALML5 CLVS2 ZFAND5 SRGAP2 ACTL10 KRT80 TNKS2 LRFN2 LGALS8 GART CADM3 SERBP1 KRT16 SH2D4A CAP2 SSU72L6 DNAJB5 IQCF3 SBSN EXOC3L4 EHBP1 KBTBD8 DNM3 TCEAL1
LOC100130507 PTPN2 CHIC1 RAB28 TRMT10C RYR2 CDC5L CDHR3 ACSS2 VPS33B CYTIP PIWIL4 MOGS NSG2 ASB13 PIK3R1 APOBEC3A SAV1 SLC6A6 PLPPR4 COG5 LPL RASL11B AREG GRHL2
KIF16B ABI2 RBM5 FABP7 C3orf80 TRPC7 ZNF418 MACROD1 AGAP4 MSL3 ZNF311 EBAG9 NAV3 HIGD1C ACTN2 NUBPL ARHGEF3 YPEL3 CSTA PIK3C2B TSPO FAM241A SNW1 PCDHAC1 YY1
PATL2 STC2 TRAPPC4 EIF2S2 TTTY21 BCL2 NIBAN3 BLVRA TTF1 MAGI2 RAP2B PRSS22 ASNSD1 KRT8P41 EFL1 TESK2 BAIAP2 DOK5 OR2D3 PRPS2 SLC12A6 GTF2H4 KNOP1 CSGALNACT1 CCSAP
IFNLR1 LCE2B RUNX1T1 MICAL3 ZCCHC2 HEATR1 YY1P2 MSL3B FGF21 ARHGAP32 AKAP10 SLBP LRRC2 IER5L NBPF4 PIP4K2B HEATR5B TBP ARMH4 RBM24 ZBED2 TGFB2 PPFIA2 YTHDF1 NATD1
POP1 BRF1 PPP2R5A GRID2IP LCE1B JMJD1C CACFD1 TDG HTRA2 AICDA TRPC4 FRMPD4 FAM184B ACTN3 TRIM65 SERPINB3 TMEM51-AS1 FERMT2 AGPAT4 SGK1 ERVMER34-1 CTCF QSOX1 ZNF385B NFIL3
EPHX4 NKAPD1 RASSF1 EIF3J-DT LARP4B TNFAIP2 ATXN7L1 ZSCAN9 PGS1 HS6ST1 MRPL10 USP46 CSKMT SERPINB2 OR1F1 ZNF318 EARS2 LCE3D SORCS1 KLHDC2 FJX1 CDIP1 GPR176 SPRR1A POLR1E
SERPINB4 RBM6 SEC31A UBTF MRM3 MARK3 CCT3 TRNAU1AP GABARAPL2 SLC11A2 SH2D4B MRPL45 SYS1 FSIP1 PEX5L GRB2 LRRTM4 PRKACG OTUD4 RNF113A CLEC12A SLC35E4 GSDMB ODF1 SETD6
ARHGEF25 RBFA WNT5B CLIC2 IL36R RPL4 PKDCC PCDHA8 BICRAL SLC25A26 ZNF791 DANCR KANK2 IGFBP2 CD1D SSBP2 LINC01233 EPRS1 KLHL32 LINC00543 GSTA4 DYNC1I1 CLRN3 INTS10 DGCR2
RAI2 FBXO44 ANKH POLR3E VMA22 LINC02909 XRN2 RORB PCSK9 COQ4 PCDHA13 SFTA1P CABYR PHACTR3 POMK CBX4 CNTNAP3P2 LAYN UTP14A NAV2 SLC16A2 ANKRD34A RND1 STAU1 ZNF34
PWP1 NELL2 DCAF4L2 NUDT10 GPRIN3 TNNI3K STK31 ZFP37 F8 LGALSL ATP1A3 SOX5 AFTPH PRKAB2 PSMD10 MYLIP DPYSL2 PGBD1 MUM1 SOSTDC1 SELENOS TDO2 LINC00652 TMEM50A NEIL1
PPME1 SMYD5 UBR5 CUL1 RPS6KA3 ICOS FHIP1B NECAB1 LOC100287015 IARS1 CALHM3 SH2D7 GPR173 MAPRE2 NKAIN2 SPATA31F3 OSBPL6 FSCN2 MTR OR13F1 TOP2B PLXNA4 RNF41 BNIP3L MUL1
TXNL4B C11orf96 GRIP1 PGBD4 ARL10 BCAP29 NOL4 LOXL3 SHISA2 WASHC2A SRGAP1 CEP15 HDIP1 RPP30 LGALS9B GPR161 MKRN1 PGBD2 PTPN13 SLC19A4P XPA ATP6V1E1 LINC01116 RPUSD4 GALNT5
MED8 RHOBTB1 CSNK1G1 UQCC6 NPY1R CCDC171 PRDM10 ATG4C LCE2C FBXL4 PCSK2 RHOU SEMA3A TCP1 ARMCX2 COQ8A ACKR1 CC2D1B SLC26A4-AS1 ZBTB37 FAM25A EXOSC4 TMEM59 KIRREL3-AS3 FAM201A
WDR59 FLG ZNHIT3 SLC16A7 CAPN5 DYNC1I2 C9orf57 TMEM108 AKT3 ARMCX6 CYRIA MARS2 ZNF534 HERC2 HTR7 ARHGAP20 NCOA6 UBN1 KLHL4 SSX2IP LOC100128416 ACTR10 ANKRD20A5P C20orf203 AGBL3
SNX7 KLK7 FAM13A-AS1 SLC35D4 IL36G SOX12 NEUROD6 LEAP2 WDPCP BOD1L2 FAM25C ABCC5 MRPS6 TP53RK ASB8 FBXW10 ARHGEF12 GLOD4 CPVL TEC CAGE1 CPOX NAF1 ZNHIT2 LCE3A
ACAT1 SGCZ EDRF1 ANKRD20A13P SCD5 UGCG GPRIN1 CARNMT1 SGSM3 STX17 CHMP5 GPR52 LSG1 MPHOSPH10 NSMCE3 NGDN ZNF44 DCTN2 SON USP10 ID2 ST3GAL1 INKA1 ENOPH1 RPL15
TRAPPC6B TMEM145 ARHGEF2 KIAA0753 ZNF506 MEGF6 ANKMY2 MOSMO RAB14 PIK3IP1 LCN2 INO80 RHCG GJC1 MMP12 FLRT2 MMAA KDM2B ANKRD20A8P KLHL14 STAT2 PDCD2 FOXJ3 TMEM150C NAP1L4
LRP1 TNIK GPR22 CHST15 PLPP6 RMC1 RSRC2 SNAPC5 LPIN2 IPCEF1 LRRIQ3 ATP6V1B2 POLR1B VHL FOXP2 RAB33A OR8I2 DDX28 ZNF512B WDR72 CNRIP1 ITSN2 FAM201B RPL5 SLC45A3
MATCAP2 WRAP73 SART3 HDAC11 CNBD1 ZNF250 C1orf159 MYO9A PIK3C2G TMEM101 SLC45A2 LOC728739 CDC16 PCYOX1 RTL6 BCL7A OR4K1 PRKACB MAPK14 LAD1 KLHL1 TBC1D30 MPP3 DCLK1 MRTFA
SERP2 ADPRM RASGEF1C KPNA3 AIMP2 REP15 ARMC7 ZNF706 C6orf58 PITPNM2 ATL2 WWP1 TTTY22 UIMC1 BACH2 ALKBH4 CYB5R5 PRDM2 SCAPER BRPF3 LEO1 TSFM NPEPPS SIRT5 NEURL2
KBTBD11 CHERP YPEL1 ZUP1 SPSB3 DALRD3 C18orf15 C19orf25 XRCC5 ZNF182 GRIN2B ZNF35 NPM3 USP20 DLG3 ZC3H4 EIF3E NLRP2 CCT8 RAB29 ZXDC EEF1B2 ATXN10 PDS5B ZNF197
DTNB RETREG3 ZNF146 PGLS GMPR2 FOXP1 KPLCE BUD31 STARD13 ECHDC3 KAZN RAB24 P2RY11 SPSB1 PPP3CC CDKL5 OR2D2 LMO7 OXSR1 SNX27 PABPC3 OVCA2 HAO2 FAM50B SMNDC1
PTDSS1 FLJ40712 MAGEH1 UNC5C POLR1D SETD2 PSMB5 PRSS16 TSEN54 CCT4 NT5C3A NARS2 CHSY3 MRPS30 RSL24D1 TIAM1 TRAPPC8 CCT2 HECW1 MRPL3 GRM6 HCN3 CST6 COMMD2 RAB11FIP3
SIGLEC1 EAPP MYO1D TAS2R19 OR2K2 VIPAS39 CAV1 WASH2P CCDC158 LRRN3 PIGO GLRB MRNIP ZBED4 TCF21 MEF2C SBNO1 PLEKHM1 EIF3A ATF4 AGTPBP1 GPHN CIRSR DDHD1 ABCF1
TUT7 MTERF3 PAFAH1B3 JPH1 NOL4L ALX4

Low expression (420):
PIK3R3, RHPN1, GPR108, CCDC160, CLEC2B, LOC100132831, RBMS2, KIF1C, TMEM51, SLC6A16, TNS1, TP73, TFDP2, ACYP2, RFX2, IFNL2, NUF2, FAM110C, RBPMS2, VGLL3, TSLIG1, CRISPLD1, HHAT, GOLPH3L, SPICE1,
CXXC5, CLGN, FLVCR1-DT, DNAH14, P2RY14, HMG20B, STAP2, CEP44, RARRES2, OR2M7, ESYT1, LRRN1, GADD45B, AXL, DRAM1, TMEM86B, REEP4, PGAP6, SIDT1, HEPACAM, TNIP2, KRT17P5, RNLS, SALL4, PRR18,
RAB13, UPK2, E2F1, CYP4A11, POLR2A, LOC283683, LAMB2, MYO5C, PYROXD2, FOXJ1, NES, HLA-J, IL12RB1, VAMP5, TAFA5, C17orf107, MTSS2, C1R, MIR4435-2HG, PADI4, RNF144B, PTPN11, WWC2-AS2, BMP7, ALDH7A1,
CREM, NOTCH3, DDAH1, ENO3, CHEK1, GGACT, SLC25A40, MNS1, KRT3, PRMT2IP, DUSP16, HLA-G, PRAG1, CREBL2, HSPA12B, GPBAR1, XYLT2, MIR99AHG, DNMBP, LOC100129455, DCPH1, MAK16, LOC100131294, CARD9, CCNY,
DYNLRB2, SEPHS1, UBAP1L, IRF9, TIMP3, SPNS3, NMNAT3, CCHCR1, EFCC1, SLC7A7, ZNF469, LRP10, MDGA1, HSD17B8, TMUB1, GIMAP6, FEM1B, SLC16A12, RIOX2, ZNF205-AS1, GUCY2GP, HTRA3, DNAJC24, SEPHS1P4, SUSD2,
F13A1, PRDM5, BARX1, NDRG3, EVI5, OR14C36, GAB4, WDR41, BMP6, ST6GALNAC1, CCL2, APBB2, RAD51B, SAMD13, DEXI, RCOR2, PBLD, DSP, TBXAS1, MEIS3P1, TAPBP, PLAAT2, SPHK2, CTSH, OR2T12,
SV2C, LTBR, AEN, CENPN, SHC3, PRCP, FGF17, EMILIN2, DOCK1, FTHL17, CEP112, NOS3, MICOS10, PTPN6, FAH, POM121L12, TRIB2, OR1E1, HLA-K, CREB3L2, PYGM, CDK2AP1, NPTX2, TPGS2, DLAT,
ANK1, TTPAL, SPOCK2, OR11A1, HADHB, ASAP3, LMOD1, KDELR2, MUC1, TTC23, PLAAT4, UTP4, MATN3, DNAH17, TMPRSS5, LINC00687, FANK1, NAGA, CCNE1, NHERF1, F7, IL20RB, ARHGEF15, ZNRF2P1, LOC100132062,
FBXO5, PALD1, ADSS1, SPRY4, E2F2, PRAP1, FBXL16, FUT1, PEX19, CEACAM20, ODF2, GPIHBP1, RAB38, SERTAD3, FGD5, JUND, SOX8, KIF15, ELMOD2, CDC14A, NACC2, HERC6, NTSR2, ZBTB26, ROM1,
POU2F1, KY, NUDT15, ADGRF2P, CISD2, WDR35, CENPU, CEP55, ITPRIPL2, C11orf65, BTN2A2, TAF13, SYTL1, SASH3, FOLH1B, NFIC, CCDC15, SMAGP, RGS22, KCNA6, CIMIP1, PGA3, LOC389607, PSMB10, LOXL1,
PLEKHF1, PPP1R3C, ZIC5, APOL1, SPATA24, ZFHX2, PDCD4-AS1, RBBP8, MND1, LRRC37A16P, PNP, CDC25A, LITAF, BMPR1B, GPER1, DLGAP5, HLA-DMA, LCE1C, PPP1R1C, FLJ13224, GNG7, GLRA3, GLI3, ENTREP1, ADAMTSL1,
RGMA, NOS1, IFIT1, CUX1, CALCA, PRSS12, NCCRP1, DLX3, SLC31A1, VAV3, TMTC2, YBX3, THNSL2, VCL, SEMA5B, MOB3C, HEG1, PHGDH, SRARP, LOC728470, GPNMB, PRR22, SLC26A11, COL21A1, PER3,
OR4X2, TMEM154, KCNQ2, TMEM174, IFI27L1, PRMT9, TMTC4, BTN3A3, TANGO6, SHD, VGF, PAQR6, RMI1, UNC93B5, FAM199X, SLC12A4, FILIP1L, HSD11B2, GRAMD2B, GTPBP6, LOC389033, HLA-E, IGFBP1, ITGB4, TRIM4,
DNALI1, LRIG1, TOM1L1, CHST9, ERG, IGF2-AS, ARHGAP42, IL7R, UCN2, HKDC1, C21orf58, SMAD5-AS1, ZNF219, TAS2R50, NKX6-1, CD4, BTBD16, SPIDR, TSPAN32, RREB1, TRPM2, LOC729305, LINC01559, MT1H, TTR,
NF1, HDGF, RANGRF, GLO1, CARINH, SPINT3, MT1E, ZFP36L1, ME1, NOL10, CKS1BP6, ECM2, PTAR1, SAMD9L, CDCA2, MCM3, KIR3DL1, ADHFE1, AFAP1L1, CDCA8, CCL24, MAP7D3, ITPKB, SLA2, SLC2A1,
UTRN, LINC00886, PRSS56, MEGF10, SLC40A1, DNASE1L3, PSENEN, FKBP14, SERPINB1, PRIMA1, TSPAN10, KRTAP10-10, CMKLR1, RNASE4, TC2N, KLF15, CPQ, NAPSA, TMEM119, LCE1D, LPAR4, PIAS1, CLEC4E, TSPAN12, RASSF4,
CEP43, TREX1, PPBP, SEMA5A, SVIL, H19, EPHX2, RPN1, SIX4, HLA-B, KRT9, LLGL1, TRIOBP, PTMS, EEA1, SPARC, AHSG, CTRB1, SUN5, TRIM66
